Peripheral dysmyelination
Homo sapiens, Human Phenotype Ontology gene annotations

Defective structure and function of myelin sheaths. Dysmyelination is distinguished from demyleination where there is destruction or damage of previously normal myelination.

Identifier: HP:0003469
Parent terms: is a Abnormal peripheral myelination

Genes with this phenotype in their diseases (4):
- MPZ (myelin protein zero): Charcot-Marie-Tooth disease type 1B (ORPHA:101082, frequent)
- ERCC8 (ERCC excision repair 8, CSA ubiquitin ligase complex subunit): Cockayne syndrome type 1 (OMIM:216400)
- ERCC6 (ERCC excision repair 6, chromatin remodeling factor): Cockayne syndrome type 2 (OMIM:133540)
- ZNHIT3 (zinc finger HIT-type containing 3): PEHO syndrome (OMIM:260565)
